Organism: Homo sapiens
Source: miEAA, NPInter precursor

microRNAs (3):
- hsa-mir-448
- hsa-mir-222
- hsa-mir-194-2

microRNA set: IPW
